Organism: Homo sapiens
Source: Human Phenotype Ontology gene annotations

Genes with this phenotype in their diseases (4):
- MEN1 (menin 1): Multiple endocrine neoplasia type 1 (ORPHA:652, very rare); multiple endocrine neoplasia type 1 (OMIM:131100)
- CDKN1B (cyclin dependent kinase inhibitor 1B): Multiple endocrine neoplasia type 1 (ORPHA:652, very rare)
- GCGR (glucagon receptor): GCGR-related hyperglucagonemia (ORPHA:438274, frequent)
- CDKN2B (cyclin dependent kinase inhibitor 2B): Multiple endocrine neoplasia type 1 (ORPHA:652, very rare)

Phenotype: Glucagonoma
An endocrine tumor of the pancreas that secretes excessive amounts of glucagon.
Identifier: HP:0030404
Parent terms: is a Pancreatic endocrine tumor
